Ohdo syndrome, SBBYS variant
Drosophila melanogaster, Alliance of Genome Resources disease annotations

A Ohdo syndrome that is characterized by blepharophimosis, ptosis and intellectual disability and that has material basis in heterozygous mutation in the KAT6B gene on chromosome 10q22.

Identifier: DOID:0060290
Synonyms: blepharophimosis and mental retardation syndrome, Say-Barber-Biesecker-Young-Simpson type; blepharophimosis-intellectual deficit syndrome, Say-Barber-Biesecker-Young-Simpson type; blepharophimosis - intellectual disability syndrome; blepharophimosis-intellectual disability syndrome, SBBYS type; mental retardation-unusual facies-hypothyroidism; Ohdo Syndrome, Say-Barber-Biesecker Variant
Parent terms: is a congenital hypothyroidism; is a Ohdo syndrome; is a Facies; is a Joint Instability
Evidence codes: IEA electronic annotation

Associated genes (1):
- enok (enoki mushroom): implicated via orthology, IEA based on KAT6B (Hsa)
